SW480 LARGE INTESTINE
Homo sapiens, Enrichr library Cancer Cell Line Encyclopedia

Set type: genes highly expressed in a cancer cell line relative to other lines
Resource: https://portals.broadinstitute.org/ccle/home

Genes (130):
SEPTIN4, ABHD12B, ADAMTS8, ADRA2C, APCDD1, ARHGAP19-SLIT1, ASB4, AXIN2, BCL2L15, BTBD16, CABP2, CADM4, CALHM3, CCDC134, CCDC70, CDKN2A-AS1, CHST13, CKMT2, CNPY1, CRYGN, CST1, CST5, CYP2A7, DEFA5, DNAH3,
DOCK9, EDAR, ETV3, F13A1, FAS-AS1, FASLG, FGF19, FGF20, FGF3, FGF6, FLJ40288, GGN, GJA10, GJB1, GLIPR1L1, GRIN1, GRIN3B, HOXB8, IL10, IQCF5, ITPKA, KCNJ10, KCNJ5, KIZ, KPLCE,
KRT13, KRT23, KRT71, KRT74, KRTAP2-2, KRTAP3-1, LBX1-AS1, LHX6, LINC-PINT, LINC02961, LOC100134259, LOC100505839, LOC100506236, LOC100506403, LOC100506470, LOC100506540, LOC100506571, LOC100506838, LOC100507150, LOC100507410, LOC100507480, LOC154822, LOC255130, LOC284023, LOC285326,
LOC404266, LY6G6D, MC3R, MIP, MOS, MOSPD1, MRPS22, NGFR, NKAIN3, NKD1, NPHS1, NPM2, NSMF, NT5DC4, NTSR1, OR3A3, OR7A17, OR7C1, OXGR1, PASD1, PDX1, PLA2G7, PPEF2, PPP1R2, PRF1,
PRSS33, PSG11, PTPRN2, REG3G, RGS9, RLBP1, S100A3, S100A5, SFRP5, SLC2A1, SLC30A2, SP5, SPATA3, SPATA31F2P, SSTR5, STOX1, STRA6, SUN5, TGM4, TKTL1, TMEM239, TOGARAM2, TPSD1, TREML2, UBXN10,
ULK4, VSTM1, VWA7, WNT6, ZNF503-AS1
